# P-type calcium transporter activity (GO:0005388)

Organism: Mus musculus
Source: miEAA, GO Annotations indirect mature

microRNAs (60):
mmu-miR-5121, mmu-miR-301b-3p, mmu-miR-26a-5p, mmu-miR-98-5p, mmu-miR-664-3p, mmu-miR-3967, mmu-miR-9-5p, mmu-miR-1264-3p, mmu-miR-181c-5p, mmu-miR-466l-5p, mmu-miR-466p-3p, mmu-miR-344d-3p, mmu-miR-466d-5p, mmu-let-7d-5p, mmu-let-7a-5p, mmu-let-7i-5p, mmu-miR-1a-3p, mmu-miR-19b-3p, mmu-miR-410-3p, mmu-miR-324-3p, mmu-miR-691, mmu-miR-694, mmu-let-7f-5p, mmu-miR-181a-5p, mmu-let-7c-5p,
mmu-miR-882, mmu-miR-344e-3p, mmu-miR-223-3p, mmu-miR-3065-5p, mmu-miR-185-5p, mmu-miR-24-3p, mmu-miR-686, mmu-miR-15a-5p, mmu-miR-1961, mmu-miR-374b-5p, mmu-miR-124-3p, mmu-miR-3473c, mmu-miR-687, mmu-miR-466i-5p, mmu-miR-30e-5p, mmu-miR-369-3p, mmu-miR-466c-3p, mmu-miR-149-5p, mmu-miR-875-3p, mmu-miR-1897-5p, mmu-miR-466b-3p, mmu-miR-181b-5p, mmu-miR-181d-5p, mmu-miR-3074-5p, mmu-miR-7b-5p,
mmu-miR-669b-5p, mmu-miR-384-3p, mmu-miR-883a-5p, mmu-let-7g-5p, mmu-miR-3473a, mmu-miR-466k, mmu-let-7e-5p, mmu-miR-3057-5p, mmu-miR-190a-5p, mmu-let-7b-5p
